Organism: Macaca mulatta
Source: Gene Ontology annotations
Aspect: molecular function
Evidence codes: IBA biological aspect of ancestor; IEA electronic annotation

Genes annotated directly (5):
- TMOD1 (tropomodulin 1): enables, IEA; IBA
- TMOD2 (tropomodulin 2): enables, IEA; IBA
- TMOD3 (tropomodulin 3): enables, IEA; IBA
- TNNT1 (troponin T1, slow skeletal type): enables, IBA
- TNNT3 (troponin T3, fast skeletal type): enables, IBA | contributes to, IEA

Genes annotated directly: enables, IEA (4):
- SMTNL1 (smoothelin like 1)
- PYCARD (PYD and CARD domain containing)
- NEBL (nebulette)
- S100A6 (S100 calcium binding protein A6)

Genes annotated directly: enables, IBA; IEA (5):
- TNNT2 (troponin T2, cardiac type)
- LMOD2 (leiomodin 2)
- TMOD4 (tropomodulin 4)
- LMOD3 (leiomodin 3)
- LMOD1 (leiomodin 1)

GO term: tropomyosin binding
Binding to tropomyosin, a protein associated with actin filaments both in cytoplasm and, in association with troponin, in the thin filament of striated muscle.
Identifier: GO:0005523
Parent terms: is a cytoskeletal protein binding
